Pathway: Spirapril Action Pathway
Species: Homo sapiens
Database: SMPDB, Enrichment Map gene sets
Identifier: SMP0000156

Genes (3):
ACE, REN, AGT
